Organism: Rattus norvegicus
Source: Rat Genome Database Pathway Ontology annotations
Evidence codes: IDA direct assay; TAS traceable author statement

Genes annotated directly (3):
- Glra1 (glycine receptor, alpha 1): IDA PMID:14749434
- Glrb (glycine receptor, beta): TAS PMID:14749434
- Gphn (gephyrin): TAS PMID:14976213

Pathway: Inhibitory synaptic transmission pathway
Synaptic transmission, or neurotransmission is the pathway of neuron-to-neuron signaling via the chemical synapse and mediated by neurotransmitters. Their effect can be excitatory or inhibitory and many neurotransmitters can exert either effect. The major inhibitory neurotransmitter is gamma-aminobutyric acid (GABA).
Identifier: PW:0000456
Parent terms: is a neuron-to-neuron signaling pathway via the chemical synapse
